isogranulatimide
Homo sapiens, DSigDB

Evidence: PubChem bioassay activity

Targets (6):
- PAK4 (p21 (RAC1) activated kinase 4)
- CSNK1G1 (casein kinase 1 gamma 1)
- STK16 (serine/threonine kinase 16)
- PIM2 (Pim-2 proto-oncogene, serine/threonine kinase)
- CSNK1G2 (casein kinase 1 gamma 2)
- PIM1 (Pim-1 proto-oncogene, serine/threonine kinase)
